Organism: Mus musculus
Source: miEAA, GO Annotations indirect mature

microRNAs (3):
mmu-miR-190a-5p, mmu-miR-425-5p, mmu-miR-9-5p

microRNA set: guanylate cyclase complex, soluble (GO:0008074)
